GO term: piRNA binding
Species: Danio rerio
Database: Gene Ontology annotations
Description: Binding to a piRNA, a Piwi-associated RNA, a 24- to 30-nucleotide RNA derived from repeat or complex DNA sequence elements and processed by a Dicer-independent mechanism.
Identifier: GO:0034584
Synonyms: Piwi-associated RNA binding
Parent terms: is a regulatory RNA binding
Aspect: molecular function
Evidence codes: IBA biological aspect of ancestor; IDA direct assay; IEA electronic annotation

Genes annotated directly (3):
- piwil1 (piwi-like RNA-mediated gene silencing 1): enables, IDA PMID:17418787; IDA PMID:18833190; IDA PMID:21743441; IBA; 1 more
- tdrd1 (tudor domain containing 1): enables, IDA PMID:21743441
- piwil2 (piwi-like RNA-mediated gene silencing 2): enables, IDA PMID:18833190; IDA PMID:21743441; IBA; IEA
